Disease: ceroid lipofuscinosis, neuronal, 4 (Kufs type)
Species: Homo sapiens
Database: GenCC gene-disease validity submissions
Identifier: MONDO:0008083

Genes (1):
- DNAJC5 (DnaJ heat shock protein family (Hsp40) member C5): strong (autosomal dominant, Genomics England PanelApp); strong (autosomal dominant, Labcorp Genetics (formerly Invitae)) PMID:21820099 PMID:22902780; supportive (autosomal dominant, Orphanet) PMID:21820099 PMID:22235333; strong (autosomal dominant, PanelApp Australia) PMID:21820099 PMID:22235333
